Organism: Homo sapiens
Source: CellMarker 2.0
Tissue: Brain
Condition: Oligodendroglioma

Marker genes (1):
- CD68 (CD68 molecule): review (PMID 33692572)

Cell type: Macrophage, Brain, Oligodendroglioma
Cell Ontology: CL:0000235
Papers: Multifaceted microglia - key players in primary brain tumour heterogeneity. Nature reviews. Neurology 2021 (PMID 33692572)
